GO term: negative regulation of synapse assembly
Species: Sus scrofa
Database: Gene Ontology annotations
Description: Any process that stops, prevents, or reduces the frequency, rate or extent of synapse assembly, the aggregation, arrangement and bonding together of a set of components to form a synapse.
Identifier: GO:0051964
Synonyms: down regulation of synapse assembly; down-regulation of synapse assembly; downregulation of synapse assembly; negative regulation of synapse biogenesis; negative regulation of synaptogenesis
Parent terms: is a negative regulation of nervous system development; is a regulation of synapse assembly; is a negative regulation of cell junction assembly; is a negative regulation of synapse organization
Regulates: negatively regulates synapse assembly
Child terms with annotated genes: negative regulation of excitatory synapse assembly (1); negative regulation of inhibitory synapse assembly (1)
Aspect: biological process
Evidence codes: IEA electronic annotation

Genes annotated directly (2):
- EPHA7 (EPH receptor A7): involved in, IEA
- WNT5A (Wnt family member 5A): involved in, IEA

Further genes annotated to more specific terms (2):
- CBLN1 (cerebellin 1 precursor)
- PTPN13 (protein tyrosine phosphatase non-receptor type 13)
